Organism: Homo sapiens
Source: miEAA, NPInter mature

microRNAs (1):
- hsa-miR-9-5p

microRNA set: NONHSAG020513
